Organism: Homo sapiens
Source: Rat Genome Database disease ontology annotations
Evidence codes: IAGP association of genotype and phenotype

Genes annotated directly (1):
- EMP2 (epithelial membrane protein 2): IAGP from ClinVar; IAGP from OMIM; IAGP from ClinVar PMID:24814193; 2 more

Disease: nephrotic syndrome type 10
A familial nephrotic syndrome characterized by early childhood onset that has material basis in homozygous or compound heterozygous mutation in the EMP2 gene on chromosome 16p13.
Identifier: DOID:0080386
Synonyms: NPHS10
Parent terms: is a autosomal recessive disease; is a familial nephrotic syndrome
